# congenital dyserythropoietic anemia type I

Organism: Mus musculus
Source: Alliance of Genome Resources disease annotations
Evidence codes: IEA electronic annotation

A congenital dyserythropoietic anemia characterized by autosomal recessive inheritance of macrocytic anemia, ineffective erythropoiesis, and secondary hemochromatosis.

Associated genes (1):
- Cdan1 (codanin 1): implicated via orthology, IEA based on cdan1 (Dre)

Further genes annotated to more specific terms (1):
Cdin1

Identifier: DOID:0111396
Synonyms: CDA1; CDA I; CDA type 1; CDA type I; Congenital dyserythropoietic anaemia type 1; congenital dyserythropoietic anaemia type I
Parent terms: is a congenital dyserythropoietic anemia
Child terms with annotated genes: congenital dyserythropoietic anemia type Ib (1); congenital dyserythropoietic anemia type Ia (1)
